Organism: Danio rerio
Source: Gene Ontology annotations
Aspect: biological process
Evidence codes: IBA biological aspect of ancestor; IDA direct assay

Genes annotated directly (13):
- amy2al1 (amylase alpha 2A-like 1): acts upstream of or within, IDA PMID:18618001
- ssr1 (signal sequence receptor, alpha): acts upstream of or within, IDA PMID:18618001
- vtg1 (vitellogenin 1): acts upstream of or within, IDA PMID:18618001
- lman1 (lectin, mannose binding 1): acts upstream of or within, IDA PMID:18618001
- fam20cl (family with sequence similarity 20 member C, like): acts upstream of or within, IDA PMID:18618001
- hdlbpa (high density lipoprotein binding protein a): acts upstream of or within, IDA PMID:18618001
- c9 (complement C9): acts upstream of or within, IDA PMID:18618001
- hpxa (hemopexin a): acts upstream of or within, IDA PMID:18618001
- vtg3 (vitellogenin 3, phosvitinless): acts upstream of or within, IDA PMID:18618001
- slc31a1 (solute carrier family 31 member 1): acts upstream of or within, IDA PMID:18618001
- adgrl3.1 (adhesion G protein-coupled receptor L3.1): acts upstream of or within, IDA PMID:18618001
- esr1 (estrogen receptor 1): acts upstream of or within, IDA PMID:18618001 | involved in, IBA
- nupr1b (nuclear protein 1b): acts upstream of or within, IDA PMID:18618001

GO term: cellular response to estrogen stimulus
Any process that results in a change in state or activity of a cell (in terms of movement, secretion, enzyme production, gene expression, etc.) as a result of stimulus by an estrogen, C18 steroid hormones that can stimulate the development of female sexual characteristics.
Identifier: GO:0071391
Synonyms: cellular response to oestrogen stimulus
Parent terms: is a cellular response to hormone stimulus; is a response to estrogen
